Farber's disease
Homo sapiens, Enrichr library Rare Diseases AutoRIF Gene Lists

Set type: genes associated with a disease
Resource: https://amp.pharm.mssm.edu/geneshot/

Genes (31):
ACER1, ACER2, ACER3, ASAH1, CASP3, CCL2, CCL5, CD34, CD68, CERS1, CRP, CTNS, FOS, GAN, HIRA, INS, KLF6, MIP, MMP14, MMP2, NOD2, PTS, RBM14, SMAD2, SMAD4,
SMAD7, SMPD1, SOX10, SOX9, SP1, TGFB1
